# mitochondrial outer membrane translocase complex assembly

Organism: Caenorhabditis elegans
Source: Gene Ontology annotations
Aspect: biological process
Evidence codes: IBA biological aspect of ancestor

The aggregation, arrangement and bonding together of a set of components to form a mitochondrial outer membrane translocase complex.

Genes annotated directly (2):
- mtx-1 (Metaxin-1 homolog): involved in, IBA
- mtx-2 (Metaxin-2 homolog): involved in, IBA

Identifier: GO:0070096
Synonyms: mitochondrion outer membrane translocase complex assembly; TOM complex assembly
Parent terms: is a protein-containing complex assembly; part of outer mitochondrial membrane organization
